Organism: Mus musculus
Source: Gene Ontology annotations
Aspect: molecular function
Evidence codes: EXP inferred from experiment; IBA biological aspect of ancestor; IDA direct assay; IEA electronic annotation; IPI physical interaction; ISO sequence orthology; ISS sequence or structural similarity

Genes annotated directly (49):
- Ankra2 (ankyrin repeat family A member 2): enables, IDA PMID:16236793; IEA; ISO
- Bhlhe41 (basic helix-loop-helix family, member e41): enables, IDA PMID:17487425
- Bltp3a (bridge-like lipid transfer protein family member 3A): enables, IBA; IEA; ISO
- Cbx5 (chromobox 5): enables, IPI with UniProtKB:Q9UQL6 PMID:12242305
- Cebpb (CCAAT/enhancer binding protein beta): enables, IPI with Hdac1 PMID:18486321
- Chd5 (chromodomain helicase DNA binding protein 5): enables, IPI with Hdac1 PMID:21931736; IPI with Hdac2 PMID:21931736
- Cry1 (cryptochrome circadian regulator 1): enables, IPI with Hdac1 PMID:15226430; IPI with Hdac2 PMID:15226430
- D7Ertd443e (DNA segment, Chr 7, ERATO Doi 443, expressed): enables, IDA PMID:20154723
- Ddx20 (DEAD box helicase 20): enables, IPI with Hdac2 PMID:12007404; IPI with UniProtKB:Q9Z2V6 PMID:12007404
- Dhx36 (DEAH-box helicase 36): enables, IDA PMID:21590736
- Gmnn (geminin): enables, IEA; ISO; ISS PMID:16924111
- Hic1 (hypermethylated in cancer 1): enables, ISS; ISO
- Hif1a (hypoxia inducible factor 1, alpha subunit): enables, IPI with UniProtKB:P56524 PMID:19071119; IPI with UniProtKB:Q9UQL6 PMID:19071119; IEA; ISO
- Jdp2 (Jun dimerization protein 2): enables, IPI with Hdac3 (has input Hdac3) PMID:17464331
- Kctd21 (potassium channel tetramerisation domain containing 21): enables, IBA; ISO
- Lpin1 (lipin 1): enables, IDA PMID:20385772
- Mef2a (myocyte enhancer factor 2A): enables, ISS; IBA; IEA; ISO
- Mef2b (myocyte enhancer factor 2B): enables, IDA (has input Hdac3) PMID:17158926; IBA; ISO
- Mef2c (myocyte enhancer factor 2C): enables, IPI with UniProtKB:P56524 PMID:10983972; IBA
- Mef2d (myocyte enhancer factor 2D): enables, IDA (has input Hdac3) PMID:17158926; ISO
- Mier1 (MEIR1 treanscription regulator): enables, IBA; IEA; ISO
- Mier2 (MIER family member 2): enables, IBA; ISO
- Mta2 (metastasis-associated gene family, member 2): enables, IBA; ISO; IEA
- Myocd (myocardin): enables, IPI with PR:Q9Z2V6 (has input PR:Q9Z2V6) PMID:15601857
- Nr2c1 (nuclear receptor subfamily 2, group C, member 1): enables, IPI with UniProtKB:P56524 PMID:11463856
- Nr2e1 (nuclear receptor subfamily 2, group E, member 1): enables, IPI with UniProtKB:Q9Z2V6 PMID:20123967
- Nrip1 (nuclear receptor interacting protein 1): enables, IPI with UniProtKB:O15379 PMID:11006275; IPI with UniProtKB:Q13547 PMID:11006275
- Per2 (period circadian clock 2): enables, IPI with Hdac1 PMID:24413057
- Phf6 (PHD finger protein 6): enables, IBA; IEA; ISO
- Pkn1 (protein kinase N1): enables, ISS; IEA; ISO
- Pkn2 (protein kinase N2): enables, ISS; IEA; ISO
- Prdm1 (PR domain containing 1, with ZNF domain): enables, IDA PMID:18845144
- Rfxank (regulatory factor X-associated ankyrin-containing protein): enables, IDA PMID:16236793; IEA
- Runx3 (runt related transcription factor 3): enables, ISO PMID:17555522
- Sik1 (salt inducible kinase 1): enables, IPI with Hdac4 PMID:17468767; IPI with UniProtKB:Q9Z2V6 PMID:17468767
- Sirt2 (sirtuin 2): enables, ISS; IEA; ISO
- Six3 (sine oculis-related homeobox 3): enables, IPI with Hdac2 PMID:17666527
- Skor2 (SKI family transcriptional corepressor 2): enables, IPI with Hdac1 (has input Hdac1) PMID:21937600
- Spi1 (Spi-1 proto-oncogene): enables, IPI with Hdac1 (occurs in neutrophil) PMID:30911105
- Suds3 (suppressor of defective silencing 3 homolog (S. cerevisiae)): enables, IDA PMID:11909966; IBA
- Tbx2 (T-box 2): enables, IPI with Hdac1 (occurs in lung mesenchyme) PMID:33795231; IPI with Hdac2 (occurs in lung mesenchyme) PMID:33795231
- Tcf21 (transcription factor 21): enables, IPI with UniProtKB:Q13547 PMID:15919722
- Twist1 (twist basic helix-loop-helix transcription factor 1): enables, IDA (occurs in brown adipose tissue) PMID:19345188
- Wdtc1 (WD and tetratricopeptide repeats 1): enables, IPI with Hdac3 (has input Hdac3) PMID:17767906
- Xbp1 (X-box binding protein 1): enables, IPI with UniProtKB:Q9UQL6 PMID:20408817; IPI with UniProtKB:Q96EB6 PMID:20955178
- Zbtb7b (zinc finger and BTB domain containing 7B): enables, IPI with Hdac4, UniProtKB:Q9Z2V6 PMID:22730529
- Zfp932 (zinc finger protein 932): enables, IPI with Hdac1 PMID:21177534; IPI with Hdac2 PMID:21177534; IPI with Hdac2 PMID:22391310
- Zmynd15 (zinc finger, MYND-type containing 15): enables, IDA PMID:20675388; IEA; IBA
- Znhit1 (zinc finger, HIT domain containing 1): enables, IPI with Hdac1 (has input Hdac1) PMID:19501046

Genes annotated directly: enables, ISO (37):
Rac1 Hr Hspa1a Bex4 Mecp2 Sp1 Hspa1b Magea2 Cebpa Satb2 Magea4 Parp1 Tfap4 Ciita Magea5 Magea9 Kat2a Mapk8 Nkx2-5 Lcor Bex6 Dnmt1 Akap8l Runx2 Ncor1
Kpna2 Hdac2 Atxn3 Magea14 Hdac4 Hdac9 Hdac5 Ncor2 Hnrnpd Sp2 Dnmt3b Lef1

Genes annotated directly: enables, IEA; ISO (41):
- Traf6 (TNF receptor-associated factor 6)
- Smg5 (SMG5 nonsense mediated mRNA decay factor)
- Rela (Rela proto-oncogene, NFKB subunit)
- Akap8 (A kinase anchor protein 8)
- Ccnd1 (cyclin D1)
- Foxp3 (forkhead box P3)
- Trp53 (transformation related protein 53)
- Sfpq (splicing factor proline/glutamine rich (polypyrimidine tract binding protein associated))
- Insm1 (insulinoma-associated 1)
- Hdac3
- Dact1 (dishevelled-binding antagonist of beta-catenin 1)
- Hsp90aa1 (heat shock protein 90, alpha (cytosolic), class A member 1)
- Hdac1
- Rad9a (RAD9 checkpoint clamp component A)
- Hoxa10 (homeobox A10)
- Rbbp4 (retinoblastoma binding protein 4, chromatin remodeling factor)
- Nacc2 (nucleus accumbens associated 2, BEN and BTB (POZ) domain containing)
- Hes1 (hes family bHLH transcription factor 1)
- Phb1 (prohibitin 1)
- Thap7 (THAP domain containing 7)
- H1f4
- Hdac6
- Hsp90ab1 (heat shock protein 90 alpha (cytosolic), class B member 1)
- Nudt21 (nudix hydrolase 21)
- Ankrd1 (ankyrin repeat domain 1)
- Bcor (BCL6 interacting corepressor)
- Bcl3 (B cell leukemia/lymphoma 3)
- Nkx3-1 (NK3 homeobox 1)
- Ywhab (tyrosine 3-monooxygenase/tryptophan 5-monooxygenase activation protein, beta polypeptide)
- Chd4 (chromodomain helicase DNA binding protein 4)
- Ikzf3 (IKAROS family zinc finger 3)
- Gcm1 (glial cells missing homolog 1)
- H1f5
- Nipbl (NIPBL cohesin loading factor)
- Hdac10
- Usf1 (upstream transcription factor 1)
- Hey2 (hairy/enhancer-of-split related with YRPW motif 2)
- Prkn (parkin RBR E3 ubiquitin protein ligase)
- Tal1 (T cell acute lymphocytic leukemia 1)
- Gli3 (GLI-Kruppel family member GLI3)
- Ywhae (tyrosine 3-monooxygenase/tryptophan 5-monooxygenase activation protein, epsilon polypeptide)

Genes annotated directly: enables, ISO; IEA (7):
Camta2, Cdc20, Cirsr, Kat2b, Klf4, Rara, Srf

Genes annotated directly: enables, IBA (6):
Brms1, Brms1l, Mier3, Mta1, Mta3, Smyd4

Complexes and other annotated entities (1):
- NoRC chromatin remodelling complex: enables, EXP PMID:12368916

GO term: histone deacetylase binding
Binding to histone deacetylase.
Identifier: GO:0042826
Parent terms: is a enzyme binding
